# type 2 diabetes mellitus (part 1 of 2)

Organism: Homo sapiens
Source: Alliance of Genome Resources disease annotations
Evidence codes: IAGP association of genotype and phenotype; IDA direct assay; IEA electronic annotation; IEP expression pattern; IMP mutant phenotype

A diabetes mellitus that is characterized by high blood sugar, insulin resistance, and relative lack of insulin.

Associated genes (464):
- AANAT: implicated via orthology, IEA based on Aanat (Rno)
- ABCA1: implicated, IAGP PMID:18003760
- ABCB1: implicated, IAGP PMID:19470683
- ABCC2: marker via orthology, IEA based on Abcc2 (Rno)
- ABCC8: implicated, IAGP PMID:18346985; IAGP PMID:15579791; IAGP PMID:11030411; 4 more
- ABCG2: marker via orthology, IEA based on Abcg2 (Rno)
- ACE: implicated, IAGP PMID:24452036
- ACOT2: implicated via orthology, IEA based on Acot2 (Rno)
- ACP1: implicated, IAGP PMID:15281007
- ADA: marker, IEP PMID:15168879
- ADAM17: implicated, IDA PMID:19581416; IDA PMID:19633828
- ADAMTS20: implicated via orthology, IEA based on gon-1 (Cel)
- ADAMTS4: implicated via orthology, IEA based on gon-1 (Cel)
- ADAMTS5 (ADAM metallopeptidase with thrombospondin type 1 motif 5): implicated via orthology, IEA based on gon-1 (Cel)
- ADAMTS8: implicated via orthology, IEA based on gon-1 (Cel)
- ADAMTS9: implicated via orthology, IEA based on gon-1 (Cel)
- ADCY3: implicated, IAGP PMID:29311636
- ADCY5: marker via orthology, IEA based on Adcy5 (Rno)
- ADIPOQ: marker, IEP PMID:16822679; IEP PMID:18472407; IEP PMID:28843383 | implicated, IDA PMID:19622782; IAGP PMID:24655058 | marker via orthology, IEA based on Adipoq (Rno)
- ADIPOR2: implicated, IAGP PMID:18548168; IAGP PMID:18075289; IDA PMID:18363889
- ADM (adrenomedullin): marker, IEP PMID:17557032
- ADRA2A (adrenoceptor alpha 2A): implicated, IAGP PMID:19965390 | marker via orthology, IEA based on Adra2a (Rno)
- ADRA2B: implicated, IAGP PMID:17277585; IAGP PMID:17039423
- ADRB3: implicated, IAGP PMID:17727676; IAGP PMID:16444766
- AFF1: implicated via orthology, IEA based on lilli (Dme)
- AFF2: implicated via orthology, IEA based on lilli (Dme)
- AFF3: implicated via orthology, IEA based on lilli (Dme)
- AFF4: implicated via orthology, IEA based on lilli (Dme)
- AGER: implicated via orthology, IEA based on Ager (Rno) | implicated, IAGP PMID:11884895; IAGP PMID:21067572
- AGRP: implicated, IAGP PMID:11554767 | marker via orthology, IEA based on Agrp (Rno)
- AGT: marker, IEP PMID:17170378
- AGTR2: marker via orthology, IEA based on Agtr2 (Rno)
- AHI1: marker, IEP PMID:20045148
- AHSG: implicated, IAGP PMID:18316360 | marker, IEP PMID:18633113
- AK1 (adenylate kinase 1): marker via orthology, IEA based on Ak1 (Rno)
- AKR1B1: implicated, IAGP PMID:15569136
- AKT1: implicated via orthology, IEA based on Akt (Dme), Akt1 (Rno) | marker via orthology, IEA based on Akt1 (Rno)
- AKT2: implicated via orthology, IEA based on Akt (Dme), Akt2 (Mmu) | implicated, IAGP PMID:15166380; IDA PMID:18972094; IAGP | marker, IEP PMID:18204829
- AKT3: implicated via orthology, IEA based on Akt (Dme)
- ALDH2: implicated, IAGP PMID:15563966
- ALDOB: implicated via orthology, IEA based on Aldob (Rno) | implicated, IAGP PMID:12646233
- ALMS1: implicated via orthology, IEA based on alms1 (Dre)
- ALOX12: marker, IEP PMID:9500559
- ANGPT2 (angiopoietin 2): marker, IEP PMID:15823283
- ANKRD23: marker via orthology, IEA based on Ankrd23 (Rno)
- AOC3: implicated via orthology, IEA based on Aoc3 (Rno) | marker, IEP PMID:19336232
- APLN: marker, IEP PMID:18484561
- APOA1: marker, IEP PMID:9649952; IEP PMID:18079481
- APOA2: marker, IEP PMID:9649952; IEP PMID:19817643
- APOA5: implicated, IAGP PMID:17548321 | marker, IEP PMID:16039297
- APOB: marker, IEP PMID:18945923 | implicated, IDA PMID:15161783
- APOC1: marker, IEP PMID:3757210
- APOC2 (apolipoprotein C2): marker, IEP PMID:3757210; IEP PMID:12733353
- APOD: marker, IEP PMID:15369805 | implicated, IAGP PMID:7895459
- APOE: marker, IEP PMID:18950899
- APOH: marker, IEP PMID:16126948
- APOM: implicated, IAGP PMID:16572495
- AQP7: marker, IEP PMID:29783856
- AR: implicated via orthology, IEA based on Ar (Mmu)
- ARNT (aryl hydrocarbon receptor nuclear translocator): marker, IEP PMID:16096055
- ARRB2: marker via orthology, IEA based on Arrb2 (Rno)
- ARX: marker via orthology, IEA based on Arx (Rno)
- ASIP: marker, IEP PMID:14633851 | implicated via orthology, IEA based on a (Mmu)
- ASL (argininosuccinate lyase): marker, IEP PMID:16121806
- ATP2A1: marker via orthology, IEA based on Atp2a1 (Rno)
- ATP2A2: marker via orthology, IEA based on Atp2a2 (Rno)
- ATP5F1B: marker via orthology, IEA based on Atp5f1b (Rno)
- AVP: marker via orthology, IEA based on Avp (Rno)
- AXL: implicated, IMP PMID:10528229
- B2M: marker, IEP PMID:15127324
- BAD: marker via orthology, IEA based on Bad (Rno)
- BAX: marker via orthology, IEA based on Bax (Rno)
- BCHE: implicated, IDA PMID:16442234; IAGP PMID:11793025
- BCL11A: implicated via orthology, IEA based on Cph (Dme)
- BCL11B: implicated via orthology, IEA based on Cph (Dme)
- BCL2: marker via orthology, IEA based on Bcl2 (Rno)
- BDNF: marker, IEP PMID:17151862
- BECN1: marker via orthology, IEA based on Becn1 (Rno)
- BGLAP: marker, IEP PMID:15747054
- BMAL2: implicated, IAGP PMID:17728404
- BSCL2: implicated via orthology, IEA based on Bscl2 (Rno)
- BTC: implicated, IAGP PMID:16306376; IAGP PMID:15793259
- CACNA1D: marker, IEP PMID:23229155 | implicated, IAGP PMID:23229155
- CADM2: implicated, IAGP PMID:28401323
- CALCA: marker via orthology, IEA based on Calca (Rno)
- CALM1: marker via orthology, IEA based on Calm1 (Rno)
- CAPN10: implicated, IAGP PMID:18554168; IAGP PMID:16721485; IAGP PMID:20406624; 1 more | marker, IEP PMID:19688040 | marker via orthology, IEA based on Capn10 (Rno)
- CARTPT: marker via orthology, IEA based on Cartpt (Rno) | marker, IEP PMID:27338624
- CASP12: marker via orthology, IEA based on Casp12 (Rno)
- CASP3: marker, IEP PMID:19100955
- CASP7: marker via orthology, IEA based on Casp7 (Rno)
- CASP9: implicated, IAGP PMID:16038259
- CASQ1 (calsequestrin 1): implicated, IAGP PMID:15561963; IAGP PMID:15561962; IAGP PMID:18269685
- CAT: marker, IEP PMID:12357295
- CCKAR (cholecystokinin A receptor): implicated via orthology, IEA based on Cckar (Rno)
- CCL2: marker via orthology, IEA based on Ccl2 (Rno)
- CCL5: marker, IEP PMID:17966842
- CCN2: marker via orthology, IEA based on Ccn2 (Rno)
- CCR2: marker, IEP PMID:16631114
- CCR5: marker, IEP PMID:17966842 | marker via orthology, IEA based on Ccr5 (Rno)
- CD36: implicated, IAGP PMID:15221799; IDA PMID:20134099; IAGP PMID:16911630 | marker, IEP PMID:16952981; IEP PMID:12479587 | marker via orthology, IEA based on Cd36 (Rno)
- CD38 (CD38 molecule): implicated, IAGP PMID:9754820; IDA PMID:12242463 | marker via orthology, IEA based on Cd38 (Rno)
- CD40LG: marker, IEP PMID:16423632; IEP PMID:19280268
- CDK4: implicated, IMP PMID:18678431
- CDK7: implicated via orthology, IEA based on KIN28 (Sce)
- CDKAL1 (CDKAL1 threonylcarbamoyladenosine tRNA methylthiotransferase): implicated via orthology, IEA based on Cdkal1 (Mmu) | implicated, IAGP PMID:18991055; IAGP PMID:18633108; IAGP PMID:19401414
- CEL: implicated, IAGP PMID:16369531
- CERS2 (ceramide synthase 2): implicated via orthology, IEA based on LAG1 (Sce)
- CERS3 (ceramide synthase 3): implicated via orthology, IEA based on LAG1 (Sce)
- CERS4: implicated via orthology, IEA based on LAG1 (Sce)
- CERS6: implicated via orthology, IEA based on LAG1 (Sce)
- CHI3L1 (chitinase 3 like 1): marker, IEP PMID:21143859
- CLPS: implicated, IAGP PMID:16189801
- CNR1: implicated, IMP PMID:18678611
- COL3A1: marker via orthology, IEA based on Col3a1 (Rno)
- CP: marker, IEP PMID:19834873
- CPB2: marker, IEP PMID:11836301
- CPE: implicated, IAGP PMID:11462236; IAGP PMID:23776430
- CPT1A: marker via orthology, IEA based on Cpt1a (Rno)
- CREM: marker via orthology, IEA based on Crem (Rno)
- CRHR1: marker via orthology, IEA based on Crhr1 (Rno)
- CRP: marker, IEP PMID:16764962
- CRTC2: implicated via orthology, IEA based on Crtc2 (Rno)
- CSH1: marker via orthology, IEA based on Gh1 (Rno)
- CSH2: marker via orthology, IEA based on Gh1 (Rno)
- CSHL1: marker via orthology, IEA based on Gh1 (Rno)
- CST3: marker, IEP PMID:19887833
- CTF1: implicated via orthology, IEA based on Ctf1 (Mmu)
- CTSB: marker, IEP PMID:19367387
- CTSL: marker, IEP PMID:19074676
- CTSS: marker, IEP PMID:33062070
- CXCL10: marker, IEP PMID:19187771
- CXCL12: marker, IEP PMID:18451752
- CYB5R4: implicated, IAGP PMID:15504981 | implicated via orthology, IEA based on Cyb5r4 (Mmu)
- CYP11A1: marker via orthology, IEA based on Cyp11a1 (Rno)
- CYP11B2: implicated, IAGP PMID:18771471
- CYP1A1: implicated, IAGP PMID:11996959
- CYP2C19: marker via orthology, IEA based on Cyp2c6 (Rno)
- CYP2C8: marker via orthology, IEA based on Cyp2c6 (Rno)
- CYP2C9: implicated, IAGP PMID:16325295
- CYP2E1: marker via orthology, IEA based on Cyp2e1 (Rno) | marker, IEP PMID:12534643
- DAG1: marker via orthology, IEA based on Dag1 (Rno)
- DCN: marker, IEP PMID:18414424
- DCX: marker via orthology, IEA based on Dcx (Rno)
- DEFB1: marker via orthology, IEA based on Defb1 (Rno)
- DNM1L: marker via orthology, IEA based on Dnm1l (Rno)
- DNMT1: marker via orthology, IEA based on Dnmt1 (Rno)
- DPP4: implicated, IMP PMID:19705345
- DRD2: implicated, IAGP PMID:18834717
- EDN1: marker via orthology, IEA based on Edn1 (Rno) | marker, IEP PMID:19581418
- EDNRA: marker via orthology, IEA based on Ednra (Rno)
- EDNRB: implicated via orthology, IEA based on Ednrb (Rno)
- EIF3F: marker via orthology, IEA based on Eif3f (Rno)
- ENPP1: implicated, IAGP PMID:16025115; IAGP
- EPAS1: marker via orthology, IEA based on Epas1 (Rno)
- EPO: marker, IEP PMID:16936148; IEP PMID:16911620
- ESR1: implicated, IAGP PMID:17097034; IAGP PMID:18854778
- ETS1: marker, IEP PMID:19225563
- F12: marker, IEP PMID:7974333
- F2: marker, IEP PMID:18487475; IEP PMID:17971179
- F3: marker, IEP PMID:17785358
- F7: implicated, IDA PMID:10332679; IDA PMID:11689270 | marker, IEP PMID:17785358; IEP PMID:15860378; IEP PMID:18000605 | implicated via orthology, IEA based on F7 (Rno)
- F8: marker, IEP PMID:7974333
- F9: marker, IEP PMID:7974333
- FABP3: implicated, IAGP PMID:12872269
- FASLG: implicated, IAGP PMID:16691186
- FBN1: marker via orthology, IEA based on Fbn1 (Rno)
- FEM1B: implicated via orthology, IEA based on Fem1b (Mmu)
- FFAR1: implicated, IDA PMID:19758793; IMP PMID:19401434
- FGA: marker, IEP PMID:7974333
- FGB: marker, IEP PMID:7974333
- FGF2: marker, IEP PMID:18279437
- FGG: marker, IEP PMID:7974333
- FOXA2: implicated, IAGP PMID:11043867; IAGP PMID:18797817 | marker via orthology, IEA based on Foxa2 (Rno)
- FOXC2: implicated, IAGP PMID:15523639
- FOXM1: implicated via orthology, IEA based on Foxm1 (Mmu)
- FRZB: marker, IEP PMID:28240822
- FTO: implicated, IAGP PMID:29154870; IAGP PMID:21294771; IAGP PMID:28890888; 1 more | marker, IEP PMID:25303482 | marker via orthology, IEA based on Fto (Rno)
- FUCA1: marker, IEP PMID:16176171
- FXN (frataxin): implicated, IAGP PMID:9588463
- G6PC1 (glucose-6-phosphatase catalytic subunit 1): marker, IEP PMID:10866049 | implicated via orthology, IEA based on G6pc1 (Rno)
- G6PD: marker, IEP PMID:12853069
- GADD45GIP1: implicated via orthology, IEA based on Gadd45gip1 (Mmu)
- GAL (galanin and GMAP prepropeptide): marker, IEP PMID:15735230
- GCGR (glucagon receptor): implicated, IAGP PMID:7773293
- GCH1: implicated, IAGP PMID:25369080
- GCK: implicated via orthology, IEA based on Gck (Mmu), Gck (Rno) | implicated, IAGP PMID:1570017; IAGP PMID:8325445; IAGP
- GCKR: implicated, IMP PMID:11473043; IAGP PMID:18556336; IAGP PMID:19241058; 1 more
- GFPT1 (glutamine--fructose-6-phosphate transaminase 1): marker, IEP PMID:17574229
- GFPT2: implicated, IAGP PMID:14764791
- GGT1: marker, IEP PMID:19936701
- GH1: marker via orthology, IEA based on Gh1 (Rno)
- GH2: marker via orthology, IEA based on Gh1 (Rno)
- GHR: implicated, IAGP PMID:17537658
- GHRL: implicated, IAGP PMID:18848536
- GIP: implicated via orthology, IEA based on Gip (Rno) | implicated, IDA PMID:19473824; IDA PMID:19126188
- GIPR: marker, IEP PMID:19386626 | implicated via orthology, IEA based on Gipr (Rno)
- GJA1: marker via orthology, IEA based on Gja1 (Rno)
- GLIS1: implicated via orthology, IEA based on lmd (Dme)
- GLIS3: implicated via orthology, IEA based on lmd (Dme)
- GLO1 (glyoxalase I): implicated via orthology, IEA based on Glo1 (Dme) | implicated, IAGP PMID:18413187
- GNB3: implicated, IAGP PMID:18656447
- GP6: implicated, IAGP PMID:33076381 | marker, IEP PMID:33859620
- GPT: marker via orthology, IEA based on Gpt (Rno)
- GPT2: marker via orthology, IEA based on Gpt2 (Rno)
- GPX3: implicated, IDA PMID:18936159 | marker, IEP PMID:18936159; IEP PMID:24102912
- GRB14: implicated, IAGP PMID:27281273
- GRIN3A: marker via orthology, IEA based on Grin3a (Rno)
- GSK3B: marker via orthology, IEA based on Gsk3b (Rno)
- GSTM1: implicated, IAGP PMID:20739761; IAGP PMID:17979505
- GSTP1: implicated, IAGP PMID:20739761
- GSTT1: implicated, IAGP PMID:17979505
- H19: marker, IEP PMID:33116722
- HBB: implicated, IDA PMID:19885177; IDA PMID:36743921 | implicated via orthology, IEA based on Hbb-b1 (Rno)
- HBD (hemoglobin subunit delta): implicated via orthology, IEA based on Hbb-b1 (Rno)
- HFE: implicated, IAGP PMID:20097100; IAGP PMID:30291871
- HHEX: implicated via orthology, IEA based on HHEX (Dme)
- HIF1A: marker via orthology, IEA based on Hif1a (Rno) | implicated, IAGP PMID:16046581 | marker, IEP PMID:23244125
- HK2: implicated, IDA PMID:11319725
- HLA-DQA1: implicated, IAGP PMID:16331578
- HMGA1: implicated via orthology, IEA based on Hmga1 (Mmu) | implicated, IAGP
- HMGCR: implicated via orthology, IEA based on Hmgcr (Rno) | implicated, IAGP PMID:17870053
- HMOX1: marker via orthology, IEA based on Hmox1 (Rno) | implicated, IAGP PMID:17991645
- HNF1A: implicated, IAGP PMID:18332101; IAGP PMID:8945470; IAGP PMID:20716378; 5 more | marker via orthology, IEA based on Hnf1a (Rno) | implicated via orthology, IEA based on Hnf1a (Mmu)
- HNF1B: implicated, IAGP PMID:19417042; IAGP; IAGP PMID:11317673
- HNF4A (hepatocyte nuclear factor 4 alpha): implicated, IAGP PMID:18332101; IAGP PMID:18028455; IAGP PMID:18728231; 2 more | marker via orthology, IEA based on Hnf4a (Rno)
- HP (haptoglobin): marker via orthology, IEA based on Hp (Rno)
- HPR (haptoglobin-related protein): marker via orthology, IEA based on Hp (Rno)
- HSD11B1: marker via orthology, IEA based on Hsd11b1 (Rno) | implicated, IAGP PMID:28750217
- HSD11B2: marker, IEP PMID:17519316
- HSD17B3: marker via orthology, IEA based on Hsd17b3 (Rno)
- HSD3B1: marker via orthology, IEA based on Hsd3b1 (Rno)
- HSPA1B (heat shock protein family A (Hsp70) member 1B): implicated, IAGP PMID:15223990
- HSPA4: marker, IEP PMID:22349026
- HTR2C: implicated via orthology, IEA based on Htr2c (Mmu)
- IAPP: marker, IEP PMID:19100955; IEP PMID:2441214 | implicated, IMP PMID:18641056 | implicated via orthology, IEA based on Iapp (Mmu)
- ICAM1: marker via orthology, IEA based on Icam1 (Rno) | marker, IEP PMID:18299691
- IDE: implicated, IAGP PMID:12765971; IAGP PMID:23776430 | implicated via orthology, IEA based on Ide (Rno)
- IFNG: implicated, IDA PMID:18852529
- IGF1: implicated, IDA PMID:16005252 | marker via orthology, IEA based on Igf1 (Rno)
- IGF1R: implicated via orthology, IEA based on InR (Dme) | marker via orthology, IEA based on Igf1r (Rno)
- IGF2: marker via orthology, IEA based on Igf2 (Rno)
- IGF2R: implicated, IAGP PMID:16868148
- IGFBP3: implicated, IDA PMID:16005252
- IKBKB: implicated, IDA PMID:15685173
- IL10: implicated, IAGP PMID:19031431 | marker, IEP PMID:28843383
- IL1B (interleukin 1 beta): implicated, IAGP PMID:21205020 | marker, IEP PMID:28843383
- IL1RN: implicated, IAGP PMID:21205020; IAGP PMID:17069782
- IL6: marker via orthology, IEA based on Il6 (Rno) | implicated, IAGP PMID:18573122; IAGP PMID:28303994; IAGP | marker, IEP PMID:19175895
- INPPL1: implicated, IAGP PMID:15220217; IAGP PMID:12086927
- INS: implicated via orthology, IEA based on Ins2 (Mmu) | marker, IEP PMID:3322910 | implicated, IAGP PMID:1569197
- INSR: marker via orthology, IEA based on Insr (Rno) | implicated, IDA PMID:18972094 | implicated via orthology, IEA based on InR (Dme), Insr (Rno)
- INSRR (insulin receptor related receptor): implicated via orthology, IEA based on InR (Dme)
- IRS1: implicated, IAGP; IAGP PMID:12679424; IAGP PMID:14633864 | implicated via orthology, IEA based on Irs1 (Mmu), Irs1 (Rno), chico (Dme)
- IRS2: implicated via orthology, IEA based on Irs2 (Mmu), chico (Dme) | implicated, IAGP PMID:11030756; IAGP
- IRS4: implicated via orthology, IEA based on chico (Dme)
- ISL1: implicated, IAGP PMID:11978668 | marker via orthology, IEA based on Isl1 (Rno) | implicated via orthology, IEA based on Isl1 (Mmu)
- ITGA2: implicated, IDA PMID:15025679 | marker, IEP PMID:15025679
- ITGAM: marker via orthology, IEA based on Itgam (Rno)
- KCNJ11: marker via orthology, IEA based on Kcnj11 (Rno) | implicated, IAGP PMID:19498446; IAGP PMID:17259403; IAGP PMID:19502414

Identifier: DOID:9352
Synonyms: adult-onset diabetes mellitus; diabetes mellitus, noninsulin-dependent, late-onset; Diabetes Mellitus, Type II; Diabetes mellitus with hyperinsulinemia; insulin-resistant diabetes mellitus; Ketosis-Resistant Diabetes Mellitus
Parent terms: is a diabetes mellitus
Child terms with annotated genes: lipoatrophic diabetes mellitus (1); diabetic angiopathy (176)
